MAGMA Drugs and Diseases
Organism: Homo sapiens
Source: Enrichr
Each entry lists genes mapped to variants associated with a trait.

## Doxazosin
Genes: ATAD5, ADRA1D, MTOR, ADRA1B, ADRA1A

## Doxofylline
Genes: PDE4D, PDE4C, PDE4B, PDE4A, ADORA1

## Droperidol
Genes: CYP2D6, HTR2A, DRD2, DRD3, DRD4, ADRA1A, KCNH2

## Dyphylline
Genes: PDE4D, PDE4C, PDE4B, PDE3A, PDE4A, PDE7B, PDE7A

## Econazole
Genes: TRPM2, NR1I2, NPY2R, TRPV5, NPY1R

## Edaravone
Genes: VDR, ALDH1A1, CYP1A2, BCL2, CYP3A4

## Eletriptan
Genes: HTR7, HTR1F, HTR1D, CYP2D6, HTR1E, HTR1B, HTR2B, HTR1A

## Eltrombopag
Genes: SLCO1B1, SLCO2B1, SERPINC1, SLC22A1, SLCO1B3, MPL, F5

## Encorafenib
Genes: MAP2K1, PTEN, BRAF, KRAS, ARAF, EGFR, TP53, RAF1

## Ephedrine
Genes: ACHE, ADRB2, DRD2, SLC6A2, SLC18A2, ADRA1A

## Epoprostenol
Genes: PTGIS, P2RY12, PTGER1, PTGIR, PTGER4

## Eptifibatide
Genes: FGB, FGG, ITGA2B, ITGB3, FGA

## Ergonovine
Genes: AR, HTR1E, DRD2, HSD17B10, ADRA1A

## Erythromycin Estolate
Genes: SLC47A1, ABCB1, CYP51A1, ALB, MLNR, CYP3A4, KCNH2

## Erythromycin Ethylsuccinate
Genes: SLC47A1, ABCB1, CYP51A1, ALB, MLNR, CYP3A4, KCNH2

## Ethanolamine Oleate
Genes: FABP4, FFAR1, F12, FFAR4, PLD2

## Ethosuximide
Genes: CYP3A4, SCN1A, CACNA1G, CACNA1I, CACNA1H

## Etravirine
Genes: ABCB1, CYP2C9, ABCC3, CYP3A4, CYP2C19, ABCG2

## Fadrozole
Genes: CYP11B2, CYP11B1, CYP1B1, CYP7B1, GFAP, CYP19A1

## Fedratinib
Genes: BRD4, FLT3, JAK3, TYK2, JAK1, JAK2

## Fenbendazole
Genes: IDH1, GMNN, TUBB, GLP1R, CYP1A2

## Fesoterodine
Genes: CHRM3, CHRM4, CHRM1, CHRM2, CHRM5, CYP2D6, CYP3A4

## Flecainide
Genes: KCNJ11, COP1, SCN11A, SCN5A, CYP1A2, KCNA5, KCNA7

## Fludarabine Phosphate
Genes: POLA1, POLE, RRM2, POLD1, RRM1, RRM2B

## Fluocinonide
Genes: AR, SMO, PLA2G4A, NR3C1, SERPINA6

## Fomepizole
Genes: CAT, ADH1C, ADH1B, ADH1A, EHMT2, AKR1A1

## Glimepiride
Genes: CYP2C9, KCNJ11, G6PD, IRS1, ABCC8, ABCC9, TNF, KCNJ1

## Glipizide
Genes: KCNJ10, CYP2C9, KCNJ11, G6PD, ABCC8, PPARG, SLC2A4, KCNJ1

## Gliquidone
Genes: KCNJ10, CYP2C9, KCNJ8, KCNJ11, ABCC8, KDM4E, CYP3A4, HSD17B10

## Glycopyrrolate
Genes: CHRM3, CHRM4, CHRM1, CHRM2, CHRM5

## Griseofulvin
Genes: AR, NR1I2, KRT12, CYP3A4, HSD17B10

## Guanfacine
Genes: CYP2D6, EHMT2, CYP3A4, ADRA2C, CYP2C19, ADRA2B, ADRA2A

## Halofuginone
Genes: SMAD3, COL1A1, WT1, MMP2, EPRS1, TNF, PTP4A1, IL2

## Hexylresorcinol
Genes: AR, USP1, CYP3A4, TYR, NFE2L2

## Homoharringtonine
Genes: BCR, RPL3, TERT, BIRC5, ABL1

## Hydroxyzine
Genes: CYP2C9, HRH1, CYP2D6, CYP1A2, CYP3A4, CYP3A5, CYP2C19, KCNH2

## Hyoscyamine
Genes: CHRM3, CHRM4, CHRM1, CHRM2, CHRM5

## Ibutilide
Genes: CALCA, CACNA2D1, CACNA1C, KCNH2, CACNB1

## Idelalisib
Genes: PIK3CB, PIK3CA, PTEN, PIK3CD, BRAF, PIK3CG

## Indapamide
Genes: SLC12A3, KCNE1, CA2, KCNQ1, APEX1, HTR3A

